PRKG1 (protein kinase cGMP-dependent 1)
Homo sapiens, KEA3, PhosphoNetworks.rawKSI library

Content: substrates found on protein microarrays (PhosphoNetworks)

Substrates (47):
ZNF655, TERF2IP, NANOS1, MAPK7, CSRP3, HIRIP3, PRIM2, ANKRD1, POLK, ZCCHC8, CSNK1G2, MDM4, EIF4A2, PINX1, BRCA1, SSBP3, MLX, MBNL3, SOX10, CNOT6, PPP1R13L, RPS6KA2, LIG1, KHDRBS2, PPIE,
TAF6, NOC2L, THOC1, SRSF4, EIF4B, RAD51, HMGN3, SSBP4, ETS2, FGR, MDFI, MAPK12, PDLIM5, SARS1, MT-CO1, CHGB, NEUROD1, BCL3, PHKG2, MAGEB6, GNA12, OTUD7B
